Phenotype: Reduced tissue UDP-glucuronyl-transferase activity
Species: Homo sapiens
Database: Human Phenotype Ontology gene annotations
Description: Concentration or activity of uridine diphosphate glucuronosyltransferase below the lower limit of normal. The activity of this enzyme can be measured in liver and rarely in other tissues.
Identifier: HP:6000617
Synonyms: Reduced liver uridine diphosphate glucuronosyltransferase activity; Reduced tissue uridine diphosphate glucuronosyltransferase activity
Parent terms: is a Abnormal tissue enzyme concentration or activity

Genes with this phenotype in their diseases (1):
- UGT1A1 (UDP glucuronosyltransferase family 1 member A1): Crigler-Najjar syndrome type 2 (OMIM:606785)
